Organism: Homo sapiens
Source: Harmonizome dataset GO Biological Process Annotations 2025
Set type: biological process
Association: gene-biological process associations from curated gene annotations
Measurement: association by literature curation

Genes (10):
KPNB1 NUMA1 TPPP LIMK2 EZR PDE4DIP RAB11A DLG1 CLASP1 CPAP

Set: astral microtubule organization
A process that is carried out at the cellular level which results in the assembly, arrangement of constituent parts, or disassembly of astral microtubules, any of the spindle microtubules that radiate in all directions from the spindle poles. (Gene Ontology, GO_0030953)
Link: http://amigo.geneontology.org/amigo/term/GO:0030953
